Organism: Caenorhabditis elegans
Source: WormEnrichr library GO Biological Process AutoRIF Predicted zscore
Set type: genes predicted for the term from their co-expression with genes already linked to it

Genes (200):
aat-3, aex-3, afd-1, ajm-1, anoh-2, apa-2, arrd-4, atg-2, attf-4, B0198.3, bam-2, baz-2, bug-1, C06B8.7, C14A11.2, C24A8.6, C29H12.6, C35E7.4, cam-1, cbp-1, cdh-1, cdh-3, cdh-4, ceh-20, ceh-6,
cfi-1, chd-3, chd-7, che-3, chts-1, cls-3, cnt-2, coh-1, crb-1, daf-1, daf-19, daf-3, daf-5, ddr-1, ddr-2, dep-1, dgn-1, din-1, dip-2, dlg-1, dpy-21, dpy-22, dsh-1, dys-1, ebax-1,
efn-4, egl-27, egl-30, eri-12, exc-7, F07C6.4, F25F8.1, F26F12.3, F28C1.3, F33G12.6, F39C12.1, F46H5.4, F47G4.4, F52G3.1, F53B3.5, F53C3.5, F54C8.6, F57A8.1, fln-2, fmi-1, fmil-1, frm-7, gap-2, gei-8, gogo-1,
gpb-1, grdn-1, grk-1, hda-4, hlb-1, hlh-30, hmr-1, hpk-1, hst-3.2, igcm-3, jac-1, jmjd-3.1, jnk-1, K02A6.3, K05F1.6, K09F5.6, K10C3.4, kpc-1, lad-2, ldb-1, let-526, lgl-1, lin-14, lin-17, lin-59,
lit-1, lrch-1, lrk-1, lron-11, lrp-2, M02E1.1, mab-20, madd-2, magi-1, mapk-15, max-1, mig-10, mig-38, miz-1, myrf-2, ncam-1, ncx-3, nhl-3, nhr-25, nhr-4, nhr-46, nlr-1, nrx-1, nsy-1, olrn-1,
pac-1, pha-4, pis-1, pkn-1, plx-1, plx-2, pqn-15, pqn-41, ptp-1, ptp-3, R04E5.8, rbc-1, rig-1, rpi-2, rpm-1, rsf-1, sax-3, scd-1, scpl-3, sdn-1, sea-2, set-16, set-19, shn-1, slo-1,
sma-9, smp-1, snx-27, sor-1, spc-1, sup-26, sup-37, syd-1, syd-2, syd-9, syg-1, syg-2, ten-1, toca-1, toe-4, tol-1, ttx-1, ttyh-1, tub-2, unc-10, unc-14, unc-16, unc-2, unc-26, unc-33,
unc-34, unc-44, unc-5, unc-51, unc-53, unc-70, unc-73, unc-84, vab-1, vab-15, vab-3, W03G11.4, W06H8.6, wdfy-3, wnk-1, Y39G10AR.11, Y43F8C.3, Y54G2A.26, Y64G10A.7, zag-1, zfh-2, zfp-1, ZK287.1, zoo-1, ztf-6

Gene list: negative regulation of developmental growth (GO:0048640)
